Organism: Rattus norvegicus
Source: Gene Ontology annotations
Aspect: biological process
Evidence codes: ISO sequence orthology

Genes annotated directly (2):
- Igf2 (insulin-like growth factor 2): involved in, ISO
- Smo (smoothened, frizzled class receptor): involved in, ISO

Genes annotated directly: acts upstream of or within, ISO (12):
- Il7 (interleukin 7)
- Rag2 (recombination activating 2)
- Ybx3 (Y box binding protein 3)
- Serp1 (stress-associated endoplasmic reticulum protein 1)
- Hlx (H2.0-like homeobox)
- Arx (aristaless related homeobox)
- Yap1 (Yes1 associated transcriptional regulator)
- Cacna2d2 (calcium voltage-gated channel auxiliary subunit alpha2delta 2)
- Agt (angiotensinogen)
- Fgf8 (fibroblast growth factor 8)
- Sash3 (SAM and SH3 domain containing 3)
- Akt1 (AKT serine/threonine kinase 1)

Further genes annotated to more specific terms (60):
- Tbx2 (T-box transcription factor 2)
- Nr3c1 (nuclear receptor subfamily 3, group C, member 1)
- Wnt2 (Wnt family member 2)
- Notch1 (notch receptor 1)
- Ep300 (EP300 lysine acetyltransferase)
- Fgfr1 (Fibroblast growth factor receptor 1)
- Mir410 (microRNA 410)
- Asz1 (ankyrin repeat, SAM and basic leucine zipper domain containing 1)
- Mapk1 (mitogen activated protein kinase 1)
- Tbx5 (T-box transcription factor 5)
- Mir494 (microRNA 494)
- Ccnd2 (cyclin D2)
- Slc25a4 (solute carrier family 25 member 4)
- Parp2 (poly (ADP-ribose) polymerase 2)
- Mir19a (microRNA 19a)
- Mir204 (microRNA 204)
- Adrb1 (adrenoceptor beta 1)
- Wt1 (WT1 transcription factor)
- Fdps (farnesyl diphosphate synthase)
- Prox1 (prospero homeobox 1)
- H19 (H19 imprinted maternally expressed transcript)
- Fgf2 (fibroblast growth factor 2)
- Fgf9 (fibroblast growth factor 9)
- Ccn4 (cellular communication network factor 4)
- Edn1 (endothelin 1)
- Bmp10 (bone morphogenetic protein 10)
- Zfpm2 (zinc finger protein, multitype 2)
- Mir210 (microRNA 210)
- Mir199a2 (microRNA 199a-2)
- Tgfbr3 (transforming growth factor beta receptor 3)
- Tbx20 (T-box transcription factor 20)
- Bmpr1a (bone morphogenetic protein receptor type 1A)
- Cdk1 (cyclin-dependent kinase 1)
- Ccnb1 (cyclin B1)
- Tbx1 (T-box transcription factor 1)
- Mir222 (microRNA 222)
- Mapk14 (mitogen activated protein kinase 14)
- Erbb4 (erb-b2 receptor tyrosine kinase 4)
- Gli1 (GLI family zinc finger 1)
- Hey2 (hes-related family bHLH transcription factor with YRPW motif 2)
- Trip10 (thyroid hormone receptor interactor 10)
- Mir495 (microRNA 495)
- Mir19b2 (microRNA 19b-2)
- Acacb (acetyl-CoA carboxylase beta)
- Mir19b1 (microRNA 19b-1)
- Mef2c (myocyte enhancer factor 2C)
- Gata4 (GATA binding protein 4)
- Hamp (hepcidin antimicrobial peptide)
- Akap6 (A-kinase anchoring protein 6)
- Gata6 (GATA binding protein 6)
- Ddx39b (DExD-box helicase 39B)
- Ncam1 (neural cell adhesion molecule 1)
- Fgfr2 (fibroblast growth factor receptor 2)
- Igf1 (insulin-like growth factor 1)
- Nrg1 (neuregulin 1)
- Mtor (mechanistic target of rapamycin kinase)
- Sirt1 (sirtuin 1)
- Pim1 (Pim-1 proto-oncogene, serine/threonine kinase)
- Rbpj (recombination signal binding protein for immunoglobulin kappa J region)
- Pin1 (peptidylprolyl cis/trans isomerase, NIMA-interacting 1)

GO term: positive regulation of organ growth
Any process that activates or increases the frequency, rate or extent of growth of an organ of an organism.
Identifier: GO:0046622
Parent terms: is a regulation of organ growth; is a positive regulation of developmental growth; is a positive regulation of multicellular organismal process
Regulates: positively regulates organ growth
Child terms with annotated genes: positive regulation of heart growth (61)
